nuclear type mitochondrial complex I deficiency 31
Drosophila melanogaster, Alliance of Genome Resources disease annotations

A nuclear type mitochondrial complex I deficiency that has material basis in homozygous or compound heterozygous mutation in the TIMMDC1 gene on chromosome 3q13.33.

Identifier: DOID:0112071
Synonyms: MC1DN31; TIMMDC1-RELATED CONDITION
Parent terms: is a autosomal recessive disease; is a nuclear type mitochondrial complex I deficiency
Evidence codes: IEA electronic annotation

Associated genes (1):
- 140up (upstream of RpII140): implicated via orthology, IEA based on TIMMDC1 (Hsa)
